# cfa-miR-20a

Organism: Canis lupus familiaris
Source: miRDB v6.0
Method: targets predicted by MirTarget, scored from 50 to 100; a score above 80 is most likely real

Predicted targets, score 80 to 90 (133):
AAK1, ABCD2, AFG2B, ANKIB1, ATG16L1, ATG2B, ATL3, ATXN1L, BAHD1, BICC1, BTBD10, CADM2, CAMSAP2, CAPRIN1, CBLN4, CC2D1A, CCNG2, CCSER2, CLOCK, CNOT6L, CRY2, CYBRD1, DERL2, DNAJC27, E2F1,
EGLN3, EIF4A2, F3, FAF2, FAM13C, FAT4, FEM1B, FJX1, FSD1L, FYCO1, GNB5, GNS, GRM5, GUCY1A1, HECTD2, HNRNPA2B1, HYCC2, IKZF4, IL6ST, IQCH, IRF9, KIAA1191, KIF5A, KRT10, LASP1,
LOC479185, LPGAT1, LYST, LZIC, MAP3K14, MAP3K2, MAPK1, MCF2L, MFAP3L, MKRN1, MTX3, MYCT1, NBEAL1, NEDD4L, NPAS2, NTN4, OLFM3, OSTM1, OXR1, P2RX4, PAK5, PBK, PDGFRA, PHF6, PLS1,
PPP1R21, PRRG1, PTGR3, PTH, PXYLP1, RAB11FIP5, RAB5B, RAP2C, RASD1, RASL11B, RETREG3, REV3L, RGMA, RRM2, SCEL, SCN2B, SH3PXD2A, SIK1, SLC16A6, SLC16A9, SLC33A1, SLC40A1, SPTY2D1, SRCIN1, SRPK2,
SSH1, SSH2, STK11, STK38, STRIP2, STXBP5, TAOK3, TBC1D12, TBC1D20, THRA, TMEM127, TMEM138, TMEM50B, TMTC1, TNKS2, TRAPPC14, TRIP10, TSC22D2, TSG101, TUBE1, UEVLD, UNK, USP3, VLDLR, YOD1,
ZBTB18, ZBTB4, ZFAND4, ZFP91, ZFP92, ZNF112, ZNF367, ZNF827

Predicted targets, score 90 to 100 (85):
NPAT, PTHLH, GPR137C, ABCA1, FGD5, RNF128, LIMA1, KCNB1, ST6GALNAC3, KLHL28, CEP97, PTPN4, BRMS1L, DDHD2, DDHD1, BMP2K, RUFY2, FAM117B, ITGB8, EFCAB14, KMT2B, MOSPD2, IQSEC2, ANO6, ZFYVE9,
SACS, C34H3orf70, FGD4, ORMDL3, CAMTA1, ABHD5, CERCAM, VANGL1, ENPP5, MAPRE3, KIAA0513, ITPRIPL2, HSPA8, TGFB1I1, STK17B, ZNF148, ARID4B, MASTL, ZFYVE26, ZNF512B, URI1, COX7A2L, CHRM2, UBXN2A, AP2B1,
ARMC8, PXK, SEMA7A, CNOT7, FBXL5, LAMA3, PLXDC2, TMCC3, DENND10, TXNIP, HS3ST5, NKIRAS1, MIMS1, SLC17A7, REST, KCNK10, TGFBR2, CEP120, TCEAL7, ZNF800, NFAT5, MYT1L, PBX3, NAGK, HAUS8,
FRMD6, SLC24A2, FANCL, SLC25A23, ARHGAP12, BTG3, SAR1B, TRIP11, PURA, SLC46A3

Transcript models since retired from RefSeq, score 80 or more (330):
XM_005625485, XM_005628839, XM_005619521, XM_014115519, XM_014116543, XM_005623386, XM_003639598, XM_014110079, XM_014118218, XM_014112849, XM_005619520, XM_005620894, XM_005639743, XM_845560, XM_005635322, XM_005639587, XM_014108291, XM_005627724, XM_014109312, XM_014121411, XM_014120359, XM_540336, XM_005635321, XM_014118228, XM_005625481,
XM_014111706, XM_844180, XM_014112934, XM_005640667, XM_014109488, XM_014106673, XM_014120355, XM_005630389, XM_014110334, XM_005620305, XM_014109310, XM_014107178, XM_005615368, XM_014115049, XM_014112933, XM_014109587, XM_005639985, XM_014114355, XM_005630085, XM_531935, XM_014111758, XM_014113122, XM_014107895, XM_537442, XM_005618773,
XM_005633470, XM_014106690, XM_005617189, XM_014118936, XM_014106462, XM_014106463, XM_014119510, XM_005633743, XM_544974, XM_005639739, XM_005623005, XM_005639984, XM_005630970, XM_014109309, XM_005623958, XM_005619523, XM_014108878, XM_005630088, XM_014119018, XM_014108933, XM_005632634, XM_014107392, XM_014108881, XM_014108759, XM_005623360,
XM_005623725, XM_545212, XM_014109509, XM_005626448, XM_005617273, XM_005615498, XM_014108250, XM_005638474, XM_014118510, XM_014113893, XM_014106298, XM_014117018, XM_014122746, XM_005642175, XM_014113121, XM_014117143, XM_005626005, XM_014115764, XM_014112716, XM_005618848, XM_014119019, XM_014106672, XM_014121029, XM_005620768, XM_014121920,
XM_014117141, XM_014118487, XM_014120358, XM_852168, XM_005618564, XM_005620034, XM_003638770, XM_014116192, XM_005631052, XM_014107177, XM_014113895, XM_005636080, XM_005639740, XM_014113922, XM_014111748, XM_014106296, XM_014120390, XM_545172, XM_005626866, XM_544163, XM_014121375, XM_014112433, XM_544740, XM_005619522, XM_014115504,
XM_014112814, XM_005628506, XM_014108935, XM_014111820, XM_014108932, XM_005617469, XM_005628842, XM_005636681, XM_014109014, XM_005633380, XM_014119231, XM_014106674, XM_014106464, XM_014118810, XM_536337, XM_005635768, XM_005619524, XM_005619930, XM_545547, XM_014114893, XM_014114012, XM_014120361, XM_014117142, XM_536493, XM_853001,
XM_014119887, XM_005620033, XM_014119990, XM_014114093, XM_014109586, XM_005617191, XM_535503, XM_014111041, XM_005633475, XM_005632803, XM_541002, XM_014116147, XM_005622987, XM_005627767, XM_014115892, XM_014119401, XM_014108249, XM_014108879, XM_014119017, XM_014108758, XM_014118809, XM_014108247, XM_005638771, XM_536035, XM_005630973,
XM_005634657, XM_014118396, XM_005639741, XM_005627705, XM_014118227, XM_014119760, XM_005629230, XM_005617188, XM_014118593, XM_544899, XM_005632117, XM_005621318, XM_005640714, XM_014109506, XM_005618895, XM_014121426, XM_014108939, XM_014108880, XM_005631906, XM_545140, XM_014108580, XM_014119521, XM_014109378, XM_014119763, XM_014118822,
XM_844953, XM_005636994, XM_539153, XM_005621231, XM_844926, XM_014108971, XM_534635, XM_005622270, XM_014119888, XM_014116190, XM_005634799, XM_014109589, XM_014108913, XM_014112399, XM_003434130, XM_014109029, XM_014109511, XM_014111039, XM_534452, XM_845564, XM_539089, XM_005630974, XM_005623727, XM_537296, XM_005619519,
XM_005631051, XM_539937, XM_005623728, XM_014115888, XM_005620032, XM_014108912, XM_005627725, XM_014120925, XM_014113199, XM_014115890, XM_005634968, XM_005617190, XM_005634516, XM_014109507, XM_014108934, XM_014116747, XM_014115895, XM_005627658, XM_005627706, XM_014120357, XM_014120391, XM_005634121, XM_005630391, XM_014120356, XM_014106625,
XM_005615370, XM_005622271, XM_005637883, XM_005638154, XM_005633736, XM_005638250, XM_005617274, XM_014112932, XM_005618263, XM_005623003, XM_005627415, XM_005628857, XM_005641858, XM_014115889, XM_005633474, XM_005620767, XM_005637961, XM_005617917, XM_014113891, XM_005639745, XM_534038, XM_005641897, XM_005626627, XM_014118812, XM_014122747,
XM_014109311, XM_005637963, XM_014121919, XM_005628505, XM_005638498, XM_005619679, XM_014121298, XM_538557, XM_014112817, XM_005630412, XM_014108936, XM_005621228, XM_014117898, XM_003639578, XM_014110910, XM_014117464, XM_005626447, XM_005637005, XM_005624365, XM_014106297, XM_844064, XM_005623396, XM_005615907, XM_014116432, XM_005615369,
XM_005617187, XM_005628606, XM_014118217, XM_005623743, XM_005631669, XM_014108931, XM_005628841, XM_014111042, XM_850141, XM_005641817, XM_005626449, XM_005620155, XM_014111747, XM_014112812, XM_014108248, XM_014116191, XM_005638243, XM_014108020, XM_014109588, XM_003432618, XM_014120360, XM_014116189, XM_547497, XM_005623708, XM_014117145,
XM_005630415, XM_005638717, XM_014112848, XM_005631709, XM_005630235
